Disease: SATB2-associated syndrome
Species: Homo sapiens
Database: Alliance of Genome Resources disease annotations
Description: A syndrome that has material basis in genetic changes that affect the SATB2 gene and that is characterized by mild to severe intellectual disability, a delayed or absent ability to speak, severe speech anomalies, abnormalities of the palate, teeth anomalies, behavioral issues with or without bone or brain anomalies, and onset before age 2.
Identifier: DOID:0060428
Synonyms: 2q32-q33 microdeletion syndrome; 2q32q33 microdeletion syndrome; chromosome 2q32-q33 deletion syndrome; Glass; Glass Syndrome; monosomy 2q32
Parent terms: is a chromosomal deletion syndrome; is a intellectual disability; is a Multiple Abnormalities
Evidence codes: IAGP association of genotype and phenotype; IEA electronic annotation

Associated genes (2):
- SATB2 (SATB homeobox 2): implicated via orthology, IEA based on dve (Dme) | implicated, IAGP
- SATB1 (SATB homeobox 1): implicated via orthology, IEA based on dve (Dme)
